Rheumatic Heart Disease
Homo sapiens, DisGeNET, all sources

UMLS: C0035439
Class: Disease or Syndrome

Score 0.1 to 0.3 (3):
GAPDH IGHV4-61 TNF

Score below 0.1, mostly text-mined (99):
- RHD (Rh blood group D antigen)
- IL10 (interleukin 10)
- HLA-DRB1 (major histocompatibility complex, class II, DR beta 1)
- TGFB1 (transforming growth factor beta 1)
- ACE (angiotensin I converting enzyme)
- GAST (gastrin)
- GALNS (galactosamine (N-acetyl)-6-sulfatase)
- HLA-DQA1 (major histocompatibility complex, class II, DQ alpha 1)
- IL1B (interleukin 1 beta)
- IL1RN (interleukin 1 receptor antagonist)
- IL6 (interleukin 6)
- MBL2 (mannose binding lectin 2)
- TLR2 (toll like receptor 2)
- PAGR1 (PAXIP1 associated glutamate rich protein 1)
- RBM45 (RNA binding motif protein 45)
- CTLA4 (cytotoxic T-lymphocyte associated protein 4)
- IL4 (interleukin 4)
- IL17A (interleukin 17A)
- MYOM2 (myomesin 2)
- FCN2 (ficolin 2)
- HLA-A (major histocompatibility complex, class I, A)
- HLA-DQB1 (major histocompatibility complex, class II, DQ beta 1)
- IFNG (interferon gamma)
- IL1A (interleukin 1 alpha)
- KCNA5 (potassium voltage-gated channel subfamily A member 5)
- STAT3 (signal transducer and activator of transcription 3)
- STAT5B (signal transducer and activator of transcription 5B)
- TLR5 (toll like receptor 5)
- USP4 (ubiquitin specific peptidase 4)
- VIM (vimentin)
- MASP2 (MBL associated serine protease 2)
- PTPN22 (protein tyrosine phosphatase non-receptor type 22)
- ABO (ABO, alpha 1-3-N-acetylgalactosaminyltransferase and alpha 1-3-galactosyltransferase)
- ACACA (acetyl-CoA carboxylase alpha)
- ACTN2 (actinin alpha 2)
- BGN (biglycan)
- BMI1 (BMI1 proto-oncogene, polycomb ring finger)
- C4A (complement C4A (Chido/Rodgers blood group))
- C4B (complement C4B (Chido/Rodgers blood group))
- C5 (complement C5)
- CA2 (carbonic anhydrase 2)
- SLC25A20 (solute carrier family 25 member 20)
- CDKN2A (cyclin dependent kinase inhibitor 2A)
- CRP (C-reactive protein)
- MAPK14 (mitogen-activated protein kinase 14)
- CCN2 (cellular communication network factor 2)
- DUSP1 (dual specificity phosphatase 1)
- S1PR1 (sphingosine-1-phosphate receptor 1)
- FCN1 (ficolin 1)
- GDNF (glial cell derived neurotrophic factor)
- GH1 (growth hormone 1)
- GJA5 (gap junction protein alpha 5)
- GPI (glucose-6-phosphate isomerase)
- HGF (hepatocyte growth factor)
- HLA-B (major histocompatibility complex, class I, B)
- HLA-DQA2 (major histocompatibility complex, class II, DQ alpha 2)
- HLA-DRB3 (major histocompatibility complex, class II, DR beta 3)
- HSPD1 (heat shock protein family D (Hsp60) member 1)
- TNC (tenascin C)
- IGF1 (insulin like growth factor 1)
- IGFBP3 (insulin like growth factor binding protein 3)
- IL1R1 (interleukin 1 receptor type 1)
- IRF4 (interferon regulatory factor 4)
- ITGA2 (integrin subunit alpha 2)
- KIT (KIT proto-oncogene, receptor tyrosine kinase)
- LAIR2 (leukocyte associated immunoglobulin like receptor 2)
- LUM (lumican)
- MEFV (MEFV innate immunity regulator, pyrin)
- MMP1 (matrix metallopeptidase 1)
- MMP3 (matrix metallopeptidase 3)
- MMP9 (matrix metallopeptidase 9)
- MMP12 (matrix metallopeptidase 12)
- MTHFR (methylenetetrahydrofolate reductase)
- NOS3 (nitric oxide synthase 3)
- NPPB (natriuretic peptide B)
- PGM1 (phosphoglucomutase 1)
- RHCE (Rh blood group CcEe antigens)
- SMARCA4 (SWI/SNF related BAF chromatin remodeling complex subunit ATPase 4)
- SNAI1 (snail family transcriptional repressor 1)
- SOAT1 (sterol O-acyltransferase 1)
- TLR4 (toll like receptor 4)
- TNFAIP3 (TNF alpha induced protein 3)
- TRAF1 (TNF receptor associated factor 1)
- CARTPT (CART prepropeptide)
- BMS1 (BMS1 ribosome biogenesis factor)
- MGA (MAX dimerization protein MGA)
- IL22 (interleukin 22)
- HSPA14 (heat shock protein family A (Hsp70) member 14)
- PGPEP1 (pyroglutamyl-peptidase I)
- PRPF40A (pre-mRNA processing factor 40A)
- WDR11 (WD repeat domain 11)
- IL21 (interleukin 21)
- IL17F (interleukin 17F)
- TRPM6 (transient receptor potential cation channel subfamily M member 6)
- IL23R (interleukin 23 receptor)
- MIR223 (microRNA 223)
- C4B_2 (complement component 4B (Chido/Rodgers blood group), copy 2)
- MIR1183 (microRNA 1183)
- MIR1299 (microRNA 1299)
